Organism: Homo sapiens
Source: Harmonizome dataset DisGeNET Gene-Disease Associations
Set type: disease
Association: gene-disease associations curated from genetic association studies
Measurement: genetic association by data aggregation from genome-wide association and other genetic association studies

Genes (34):
SOD1, RALGAPB, SETBP1, TSHB, GH1, GTF2IRD1, TRH, MAGEL2, GTF2I, TRHR, SST, XPR1, KATNIP, GHRHR, POMC, LHX4, LHX3, CDKN1C, NIN, HESX1, ACE, ELN, DMXL2, IGSF1, LEPR,
TNF, NCOR2, PRL, SLC20A1, PROP1, ARID1A, POU1F1, TBL1X, SLC30A10

Gene set: Central Hypothyroidism
A type of hypothyroidism due to an insufficient stimulation of an otherwise normal thyroid gland. Central hypothyroidism is caused by either pituitary (secondary hypothyroidism) or hypothalamic (tertiary hypothyroidism) defects. (Human Phenotype Ontology, HP_0011787)
Link: https://www.disgenet.org/browser/0/1/0/C0271801
